photoreceptor cell differentiation (GO:0046530)
Drosophila melanogaster, FlyEnrichr library GO Biological Process GeneRIF

Set type: genes linked to the term through PubMed papers that mention both

Genes (15):
Egfr, Myc, Su(var)205, spg, Mcm10, crb, N, tau, Usp5, net, Pph13, gl, fra, par-1, sev
